hsa-miR-196b-5p (part 1 of 2)
Homo sapiens, DIANA-TarBase v9

Targets supported by CLASH (1):
- MRPS26 (mitochondrial ribosomal protein S26)

Targets supported by CLASH, Chimeric fragments, HITS-CLIP, PAR-CLIP (1):
HOXA7

Targets supported by CLASH, Chimeric fragments, PAR-CLIP, qCLASH (1):
- HOXB8 (homeobox B8)

Targets supported by CLASH, HITS-CLIP, PAR-CLIP (1):
HOXC8

Targets supported by CLASH, HITS-CLIP, PAR-CLIP, qCLASH (1):
MT-ND4

Targets supported by CLASH, PAR-CLIP (1):
MRPS35

Targets supported by Chimeric fragments (37):
- ADPRS (ADP-ribosylserine hydrolase)
- ALKBH3 (alkB homolog 3, alpha-ketoglutarate dependent dioxygenase)
- APOBEC3C (apolipoprotein B mRNA editing enzyme catalytic subunit 3C)
- ARID5B (AT-rich interaction domain 5B)
- ARIH2 (ariadne RBR E3 ubiquitin protein ligase 2)
- BNIP2 (BCL2 interacting protein 2)
- CDIN1 (CDAN1 interacting nuclease 1)
- CHCHD5 (coiled-coil-helix-coiled-coil-helix domain containing 5)
- DENND6A (DENN domain containing 6A)
- DEPDC1 (DEP domain containing 1)
- EPHA3 (EPH receptor A3)
- FAM89A (family with sequence similarity 89 member A)
- GINS1 (GINS complex subunit 1)
- ICOSLG (inducible T cell costimulator ligand)
- JPH1 (junctophilin 1)
- LRWD1 (leucine rich repeats and WD repeat domain containing 1)
- NAT10 (N-acetyltransferase 10)
- NKRF (NFKB repressing factor)
- NPM1 (nucleophosmin 1)
- NRG2 (neuregulin 2)
- NUDT15 (nudix hydrolase 15)
- ONECUT2 (one cut homeobox 2)
- P2RY1 (purinergic receptor P2Y1)
- RACK1 (receptor for activated C kinase 1)
- RAP1A (RAP1A, member of RAS oncogene family)
- RAP2B (RAP2B, member of RAS oncogene family)
- RHOU (ras homolog family member U)
- RIMKLB (ribosomal modification protein rimK like family member B)
- SENP2 (SUMO specific peptidase 2)
- SNRNP48 (small nuclear ribonucleoprotein U11/U12 subunit 48)
- SYNRG (synergin gamma)
- TAOK2 (TAO kinase 2)
- TFAM (transcription factor A, mitochondrial)
- TFAP2A (transcription factor AP-2 alpha)
- TIPRL (TOR signaling pathway regulator)
- USP1 (ubiquitin specific peptidase 1)
- YAF2 (YY1 associated factor 2)

Targets supported by Chimeric fragments, HITS-CLIP (15):
FNIP1, KLHL15, LARS1, CDK19, RBM38, CPSF6, TMPO, PAX9, DNAJC27, MCM3, LRIG2, DESI2, GPR27, HEATR1, HCN3

Targets supported by Chimeric fragments, HITS-CLIP, PAR-CLIP (37):
BHLHE40, ILF2, PEG10, ZNF281, RICTOR, CALU, CCT5, USP11, HOXA5, GFOD1, DCAF12, RHOA, PHC3, CS, SPTSSA, MKI67, QSER1, MAP3K7, PKP4, ZMYND11, UBQLN1, FAM135A, RIMOC1, UHMK1, GAN,
SRP9, KIFBP, MED13, DDX5, CCT3, AMOTL2, SETD1B, EXOC8, CRKL, BPTF, ASF1B, PTPRG

Targets supported by Chimeric fragments, HITS-CLIP, PAR-CLIP, qCLASH (3):
GATA6, MT-CO3, TNPO1

Targets supported by Chimeric fragments, PAR-CLIP (34):
- ATF7IP (activating transcription factor 7 interacting protein)
- BTG3 (BTG anti-proliferation factor 3)
- C3orf38 (chromosome 3 open reading frame 38)
- CAPRIN2 (caprin family member 2)
- CDKN1A (cyclin dependent kinase inhibitor 1A)
- CDKN1B (cyclin dependent kinase inhibitor 1B)
- CNN3 (calponin 3)
- DYRK1A (dual specificity tyrosine phosphorylation regulated kinase 1A)
- ERCC6 (ERCC excision repair 6, chromatin remodeling factor)
- FBXO45 (F-box protein 45)
- HIF1A (hypoxia inducible factor 1 subunit alpha)
- HNRNPU (heterogeneous nuclear ribonucleoprotein U)
- LRIG3 (leucine rich repeats and immunoglobulin like domains 3)
- MDM2 (MDM2 proto-oncogene)
- MID1IP1 (MID1 interacting protein 1)
- NAA10 (N-alpha-acetyltransferase 10, NatA catalytic subunit)
- NARS1 (asparaginyl-tRNA synthetase 1)
- NDUFA12 (NADH:ubiquinone oxidoreductase subunit A12)
- NXPE3 (neurexophilin and PC-esterase domain family member 3)
- PDP2 (pyruvate dehydrogenase phosphatase catalytic subunit 2)
- PFN2 (profilin 2)
- PPIG (peptidylprolyl isomerase G)
- PPP5C (protein phosphatase 5 catalytic subunit)
- REPIN1 (replication initiator 1)
- SGPL1 (sphingosine-1-phosphate lyase 1)
- SUPT4H1 (SPT4 homolog, DSIF elongation factor subunit)
- SYNCRIP (synaptotagmin binding cytoplasmic RNA interacting protein)
- SYPL1 (synaptophysin like 1)
- TES (testin LIM domain protein)
- TMEM121B (transmembrane protein 121B)
- UBXN1 (UBX domain protein 1)
- YY1 (YY1 transcription factor)
- ZNF146 (zinc finger protein 146)
- ZNF567 (zinc finger protein 567)

Targets supported by Chimeric fragments, PAR-CLIP, qCLASH (1):
SMARCD1

Targets supported by HITS-CLIP (944):
A4GALT, AAK1, ABCA1, ABCA3, ABCC1, ABCD3, ABCE1, ABI3BP, ACADS, ACE, ACER3, ACKR3, ACO1, ACTB, ACTC1, ACTR3, ACVR1, ACVR2B, ACVRL1, ADAM17, ADAMTS19, ADAMTS5, ADCK1, ADCY6, ADCY9,
ADGRD1, ADH6, ADM, ADRA2A, AFDN, AFG3L2, AFP, AHRR, AKNA, AKR1A1, AKTIP, ALAS1, ALDH5A1, ALDOA, AMER1, AMFR, ANGEL1, ANKMY2, ANKRD27, ANKRD39, ANKRD50, ANXA11, ANXA6, AOX1, AP1B1,
AP1G1, AP1G2, AP2A2, AP2S1, APLP1, APOB, APOOL, APPL2, ARG2, ARHGAP32, ARHGAP8, ARL6IP1, ARL6IP5, ARPC2, ARRDC3, ASCC3, ASMTL, ATAD2B, ATF4, ATL3, ATM, ATP11C, ATP1B3, ATP2A3, ATP6V0A1,
ATP6V0A2, ATP6V0C, ATP6V1C1, ATXN2L, ATXN7, AUTS2, AVPI1, AZI2, BABAM2, BAIAP2L1, BAMBI, BCAR1, BCAS3, BCL11B, BCL7A, BCR, BDNF, BGN, BHLHE41, BICD2, BMP2K, BOD1L1, BRCA1, BTBD1, BTF3L4,
BUD31, C6orf120, C6orf136, CAB39, CAB39L, CACNA2D1, CAMSAP2, CAPN15, CAPN7, CATSPERG, CCDC138, CCDC142, CCL7, CCND3, CCNQ, CCNT1, CD47, CD82, CDC42EP2, CDC42EP3, CDK5RAP1, CDK5RAP2, CDS1, CEMIP, CENPE,
CEP295, CETP, CFAP43, CHAC1, CHRM4, CHST11, CIP2A, CLEC2D, CLOCK, CLSPN, CLSTN1, CMTM4, CNEP1R1, CNOT10, CNOT6, CNOT6L, CNPPD1, COL18A1, COL1A1, COMMD3-BMI1, COP1, COPA, COPE, COX18, CPEB3,
CPLX1, CRAMP1, CREB3L3, CRYBG1, CSE1L, CSK, CTCF, CTDSP2, CTR9, CUBN, CUL3, CYB5R5, CYP51A1, CYRIB, CYTH2, DAAM1, DAPK3, DAXX, DCAF11, DCHS1, DCLRE1B, DCN, DCTPP1, DDRGK1, DDX19B,
DDX20, DDX21, DDX41, DDX50, DDX60L, DEMA1, DHX32, DHX33, DHX38, DIP2A, DIRAS3, DKK1, DLX3, DMKN, DMXL1, DMXL2, DNAH1, DNAJA1, DNAJB1, DNAJC13, DNAJC14, DNAL4, DNM1L, DNPEP, DOC2B,
DOCK1, DOCK5, DOCK7, DOLK, DPY19L1, DPY19L4, DTNA, DTWD1, DYNC1I2, DYRK2, DYSF, E2F6, ECD, EDN3, EFEMP1, EGR3, EHD4, EI24, EIF2AK4, EIF3B, EIF4B, EIF4H, ELK3, ELL2, ELOVL5,
ELOVL6, ELP1, EML3, ENOPH1, ENSG00000188223, ENSG00000198211, ENSG00000249209, ENSG00000249773, ENSG00000255439, ENSG00000256206, ENSG00000256646, ENSG00000258830, ENSG00000259522, ENSG00000260342, ENSG00000260371, ENSG00000260537, ENSG00000260914, ENSG00000262526, ENSG00000265303, ENSG00000266086, ENSG00000266997, ENSG00000267740, ENSG00000268465, ENSG00000273217, ENSG00000282034,
ENSG00000284989, ENSG00000285238, ENSG00000285446, ENSG00000285641, ENSG00000285779, ENSG00000285816, ENSG00000285854, ENSG00000285982, ENSG00000287856, ENSG00000288710, ENSG00000288894, ENSG00000289027, ENSG00000289690, ENSG00000289747, EPB41L1, EPB41L3, EPHA7, ERF, ERLIN1, ERN1, ESPN, ESYT2, ETS1, EVI5L, EXO1,
EXOC2, EXOC6B, EXOSC1, EXT2, FA2H, FAM114A1, FAM120A, FAM120B, FAM13B, FANCL, FASTKD1, FBN2, FBXL17, FBXL7, FBXO17, FBXO21, FBXW8, FERMT2, FGFR4, FH, FHL2, FIGNL1, FIS1, FKBP10, FKBP9,
FLI1, FN3K, FOXJ2, FOXRED1, FOXRED2, FRAS1, FSD1L, FTO, FUCA1, FZD6, G3BP2, G6PC1, GABARAP, GADD45GIP1, GALK2, GALNT18, GAS2L3, GATAD1, GBP2, GC, GFM1, GFPT1, GFRA1, GINM1, GLDC,
GLS, GLTP, GMPS, GNA12, GNB5, GNL2, GOLGA2, GOLGA3, GOLGA4, GPATCH2L, GPD1, GPD1L, GPER1, GPKOW, GPR139, GPR173, GREB1L, GRHL1, GRHL2, GSK3B, GSTM3, GSTO2, GTPBP1, GUF1, H2AC11,
H2AC12, H2AC15, H2AC8, H2AX, HACD1, HACD2, HACE1, HACL1, HADH, HADHA, HAS2, HAT1, HAUS6, HBA1, HBA2, HCAR1, HCFC2, HDAC11, HEATR5B, HEATR6, HERC3, HERC4, HERPUD1, HHATL, HMGCS1,
HNRNPR, HOMEZ, HOXC4, HPS3, HRH3, HSD11B2, HSD17B10, HSP90B1, HTR1B, IBSP, IDE, IFT140, IGF2R, IGFBP1, IGFBP3, IGFBP7, IGSF11, IKBKB, IL18BP, IL1B, ING2, INO80B-WBP1, INPP4A, INPP5F, INSR,
INTS10, INTS3, IQCJ-SCHIP1, IQGAP1, IRAK1, IREB2, IRS4, ITGA6, ITM2C, ITPR1, JAK2, KALRN, KCNK3, KCNT2, KCTD13, KCTD3, KHDC4, KIAA2013, KIF11, KIF14, KIF22, KIF23, KIFAP3, KLF9, KLHL4,
KLHL42, KNL1, KRIT1, KRT13, KRT26, KRT8, KRTAP11-1, KTN1, KYAT1, LANCL1, LARP1, LAS1L, LDAH, LEPR, LGALS8, LMBRD2, LMCD1, LMO4, LMTK1, LNPK, LOC122455342, LONP1, LONP2, LONRF1, LOX,
LPCAT3, LPIN1, LRBA, LRPPRC, LRRC1, LSM14B, LSS, LUC7L3, LUZP1, LY6E, MACIR, MAFF, MAGI3, MAGOHB, MAML3, MAN1A2, MAP3K1, MAP4K5, MAPDA, MAPK8IP2, MAPT, MARCKS, MARCKSL1, MASTL, MATR3,
MBNL3, MCCC1, MCM3AP, MCM6, ME1, MED14, MEGF9, MERTK, MIDEAS, MIDN, MIF4GD, MIS18BP1, MLLT3, MMP14, MMP2, MOB1A, MOB4, MORF4L1, MRE11, MRPL53, MRPS17, MTCL1, MTHFD1, MTMR6, MTREX,
MYCN, MYO19, MYO1B, MYO5A, MYPOP, MYSM1, NAA35, NADK2, NAV1, NBAS, NBEA, NBR1, NCBP1, NCKAP5, NCLN, NCOA3, NDC1, NDUFB1, NDUFB7, NDUFC2, NDUFS8, NEB, NECTIN2, NEDD4, NFKB1,
NFX1, NFYA, NID2, NIPA2, NIPBL, NIPSNAP1, NIPSNAP3A, NOCT, NOD2, NOL8, NOTCH2NLC, NPEPL1, NPRL3, NPTX1, NR2C2, NR4A2, NRIP1, NSA2, NSUN2, NT5DC2, NT5DC3, NTN4, NUDCD2, NUDT16L1, NUP107,
NUP50, NWD2, ODR4, OGFOD1, OLR1, OSBPL11, OSBPL1A, OSBPL5, OSBPL8, OTX1, OXSM, P2RY11, P3H3, P4HTM, PAK2, PALM2AKAP2, PALM3, PAPOLG, PARVB, PATJ, PBRM1, PCDH8, PCDHA1, PCDHA10, PCDHA11,
PCDHA12, PCDHA13, PCDHA2, PCDHA3, PCDHA4, PCDHA5, PCDHA6, PCDHA7, PCDHA8, PCDHA9, PCDHAC1, PCDHB12, PCF11, PCGF1, PDCD4, PDCD6-AHRR, PDE3A, PDE8B, PDGFB, PDK3, PEAK1, PEDS1-UBE2V1, PEX16, PFKP, PGAP1,
PGAP6, PGBD4, PGLS, PGR, PGRMC2, PHF19, PHF2, PHF20, PHF20L1, PHF21A, PHKA1, PHLPP2, PHYKPL, PIGG, PIK3R4, PIKFYVE, PIP5K1A, PKN1, PKN2, PLA2G15, PLCB4, PLCG2, PLEKHG3, PLEKHH1, PLPPR4,
PLXNA2, PLXNA3, PNLIP, POFUT1, POLA1, POLG, POLGARF, POLH, POLR1B, POLR3C, POMGNT2, POMT2, PPAT, PPIH, PPIP5K2, PPM1K, PPP1R11, PPP1R3C, PPP2R2D, PPP2R5E, PPP4C, PPP6R3, PREP, PREPL, PREX1,
PRKAG1, PRKAR2B, PRMT5, PROKR2, PRPF19, PRPF3, PRPF39, PRPSAP1, PRR11, PRRC2B, PRUNE2, PSKH1, PSMA2, PSMB6, PSME3IP1, PTDSS1, PTGFRN, PTK2, PTP4A1, PTPN13, PTPN18, PTPRK, PUS1, QRICH1, R3HDM2,
RAB10, RAB11FIP2, RAB21, RAB3GAP1, RAB3GAP2, RAB9A, RAD51C, RAN, RANBP2, RAP1GDS1, RAPGEF6, RASGRP1, RBBP7, RBM14, RBM15B, RBM24, RBM26, RBM27-POU4F3, RDH10, RDH13, REL, RELN, RET, RFX3, RGMB,
RHEB, RIC1, RIMBP2, RIT1, RLF, RMDN1, RMDN2, RNASEK, RNF135, RNF19A, RNF25, RO60, ROBO1, RPAP3, RPL19, RPL36AL, RPS10, RPS6KB1, RSBN1, RTF1, RTF2, RTN2, RTN4IP1, RUNX2, S100A10,
SARAF, SAT1, SCAMP1, SCARA3, SCG2, SCG3, SCHIP1, SDE2, SEC22A, SEC24A, SEC24B, SELENOF, SERBP1, SERPINA4, SERTAD4, SETD3, SETDB1, SF3B1, SF3B4, SFXN2, SGMS1, SH3BP4, SH3PXD2A, SHISA9, SHPRH,
SIAH1, SIAH2, SIDT1, SIDT2, SIL1, SKIC8, SLC12A2, SLC16A9, SLC1A4, SLC22A4, SLC25A29, SLC25A32, SLC25A5, SLC27A2, SLC27A4, SLC29A2, SLC2A12, SLC2A4RG, SLC35A3, SLC35B1, SLC39A14, SLC41A3, SLC4A8, SLC61A1, SLC66A1,
SLC7A2, SLC9A1, SLMAP, SMAD6, SMARCA5, SMCHD1, SMPD2, SNIP1, SNRNP70, SNRPC, SNURF, SOX4, SPG11, SPINT2, SPOUT1, SPRY3, SQLE, SREK1, SRM, SRP68, SRPK1, SRSF2, SSB, SSR3, ST6GALNAC2,
ST6GALNAC5, ST7, STAG1, STARD10, STAT5A, STAT6, STK38L, STX16-NPEPL1, STX5, STYX, SUCLG2, SULF2, SUMF1, SV2A, SYNE2, SYT7, SYTL1, SYTL5, SZT2, TAF15, TARBP2, TASOR2, TBC1D17, TBC1D23, TBC1D4,
TBX2, TCTN3, TDRKH, TENM1, TENM2, TENM3, TEX2, THAP12, THBD, THEM4, TIMM13, TIMP3, TLL1, TM7SF3, TM9SF2, TMCC1, TMED4, TMEM14C, TMEM165, TMEM167A, TMEM182, TMEM243, TMEM250, TMEM33, TMEM47,
TMEM61, TMEM63A, TMEM9, TMSB4X, TMTC2, TMX2-CTNND1, TOB1, TPI1, TRABD, TRAF3IP2, TRAFD1, TRAPPC1, TRAPPC10, TRAPPC14, TRAPPC2L, TRIM26, TRIM33, TRIM37, TRIM56, TRIM7, TRIO, TRPV4, TTC39A, TTC39B, TUBA3C,
TUBB3, TUBD1, TUG1, TVP23B, TXNDC17, U2SURP, UBE2G2, UBR2, UBR3, UBXN7, UCHL5, UFSP1, UHRF2, ULK1, UQCR11, USP7, USP8, UTP14A, UTP20, UTRN, VAMP2, VASH1, VCAN, VGF, VKORC1L1,
VPS13B, VPS13D, VPS33A, VPS37A, VPS4A, VPS4B, WAPL, WASHC5, WBP1, WDCP, WDR35, WIPI2, WNT2B, WRN, WWC1, XIAP, XPC, XRCC4, XRCC6, YIF1A, YOD1, ZBTB21, ZCCHC2, ZCCHC9, ZDHHC16,
ZDHHC17, ZDHHC4, ZFC3H1, ZFP3, ZHX1, ZKSCAN4, ZMYM1, ZMYM2, ZMYM3, ZNF277, ZNF292, ZNF326, ZNF638, ZNF710, ZNF841, ZRANB1, ZYG11B, ZZEF1, ZZZ3

Targets supported by HITS-CLIP, PAR-CLIP (1063):
ANKFY1, PHLDB2, PGP, SCD, SEPTIN11, VPS35, TMEM181, ITPR3, TMEM38B, MTCL2, SCAF4, ANKS1A, CPD, SYDE1, SMG9, ETF1, PIGU, SMC3, DHX15, SREK1IP1, ENO1, FAM43A, MAN2A1, AMPD2, AQR,
MYO5B, RAI1, SPRY4, EDC4, UBAP2L, NDFIP2, KMT2D, OPA1, PTPN4, PXDN, AGAP3, CLTC, TBC1D9, EP400, RBBP4, JUP, DCTN2, TUBB, PIGP, QSOX1, PDS5B, MBD6, PLXNB2, WDR77, AGPAT5,
CCDC47, TTPAL, SIN3A, MSH2, TUBGCP4, TMEM131L, ZSWIM8, GSK3A, CRIM1, VPS18, ADGRL1, ZNF384, SECISBP2L, NBEAL1, DUSP1, BMPR2, SEC61A1, PYGB, TRMT10C, KMT2B, SEPTIN2, AFF4, CTC1, RGL2, APLP2,
KDELR3, UBE3B, PLXND1, CREBBP, MTCH1, LNPEP, MED13L, PLBD2, ACTN4, CHD8, PCM1, LMAN1, MTSS2, COPS7B, RTRAF, TNFAIP1, SLAIN2, ARHGEF12, SMC1A, MSMO1, RNF141, ATXN1L, ZNF639, CCNB1, MAPKBP1,
SURF4, RGS3, CYP26B1, SLC49A4, WNK2, DST, NOTCH2, SEC23B, CAMSAP1, TLK1, DCAF7, TMX2, CELSR2, TSPYL4, DCP1A, PLP2, EEF2, E2F2, LCOR, MINK1, NSD3, ARID1A, DYNC1H1, EWSR1, GRSF1,
LRP6, SLC38A1, AP2M1, FXR2, FASN, HSPG2, PUM1, PFKFB3, ESD, SMG5, MED12, PHF6, PRTG, RC3H2, SND1, WDFY3, RSBN1L, MLEC, LSG1, SPEN, NDST1, PKP1, FNDC3A, ITPRID2, SLC25A44,
NFE2L2, ZBTB33, GNB1, KDM6B, PPIL2, SLC3A2, POMK, GCN1, ACO2, OCLN, ECH1, GDI1, ARHGEF18, MTMR14, ABCA2, MYL12B, NR3C1, HERC2, CCND1, PRDM4, TRPC3, KIF20A, P3H4, MAIP1, COX6C,
TIMP1, CALCOCO2, SON, MOGS, LOC112694756, ATG2B, QKI, MAGI1, EPS15, GPI, PHLDB1, DSP, CERS2, BTBD3, TSPAN13, MMS22L, EYA3, PIEZO1, PLEC, DYNLL2, PCGF2, STIP1, SESN1, DCAF10, XPO7,
RAB11B, JUNB, NSMCE3, DIP2B, GBF1, NIFK, KLF5, SLC4A7, CLINT1, EXT1, GOLPH3, GPCPD1, CTSA, MTMR4, JARID2, HIPK1, TTC27, CBX5, SNX4, HDAC6, FZD5, ZBTB10, SUV39H2, MTPN, USP15,
GOLIM4, CTSD, KMT2C, SMARCC2, FBN1, DPYSL5, PAK4, OSBP, ATOSB, PSMD7, NCOR2, LRRC8B, SLC16A1, TRRAP, PIK3C2B, RLIM, ATP5MJ, MYOF, WDR3, MAP4, CNOT3, RAB8A, SACS, VEGFB, SMAD3,
RNF13, CEP85, SPOPL, THBS1, CCN2, RAB13, EXTL3, C5orf24, DSEL, CBX4, PHF8, KLF3, SLC10A3, IDH1, MYO10, MYO1E, TAF1C, ZMIZ2, FMNL2, SEC31A, ATP5MC3, SHOC2, MNT, EIF4EBP2, CELF1,
POLR3D, HSPA8, TBC1D14, PANK3, ADIPOR1, PIGO, SF3B3, ZNF598, SEMA5A, PUM2, ZNF644, PLD3, ABCC10, TTYH3, CLSTN3, XPR1, DCAF15, TNRC6B, CCNT2, DECR1, CCP110, LSM14A, LAMA5, KMT2A, HID1,
KPNB1, LTA4H, SLTM, MAPK1, EGLN1, PCNA, TANGO2, GLUD1, ATP11B, DLG5, FOSL2, RTN4RL1, RPS10-NUDT3, AVL9, U2AF2, APH1A, KRT19, ALCAM, EIF2S1, MYRF, KBTBD2, NHLRC3, KDELR1, CDC50A, CUX1,
WDR43, HMGXB4, PIGT, EIF4A2, ARPP19, NUP155, BAHD1, ACVR1B, MTOR, BRAF, OTUB1, RNF138, ARL5B, SELENBP1, HNRNPL, ADCY3, LARP4, XBP1, TOB2, LCLAT1, CORO1C, IL17RA, CALM1, ABHD10, SYMPK,
MYH9, KIF5B, TMEM245, CHD9, NRBF2, TBC1D22B, GNAS, PRMT1, NUP188, COPB1, SCAF11, NFIB, CTSZ, NOTCH1, CCND2, DHX40, MARF1, LAPTM4B, CTNND1, SH3GLB1, SPTSSB, DUSP8, SEC24D, SYNGR2, SUCO,
GLG1, ANXA1, PPP2CB, WDR6, ANKRD17, CDK12, CKAP5, SLC6A6, DLG4, ASXL2, MARS2, PPP1R15B, PRKDC, PPP6R2, HUWE1, EPG5, PITPNM1, PRKCE, SLC52A2, TSPAN17, UBR4, GGA2, MSANTD3, TMEM115, YIF1B,
CHD5, RBM10, LRRC59, MAF1, NHLRC2, LPAR3, PRPF8, SLC25A36, DICER1, CRYZ, GNG12, KDM2A, TTC17, MRPL22, SRF, PSENEN, GRHPR, TENT4A, AURKA, DCAF8, DENND4B, RPA1, SKA2, CTNNB1, TSPYL1,
RIF1, SMPD1, TOMM20, CCNA2, FN1, TIMELESS, ZBTB34, UBA1, NSD2, C5orf22, GANAB, THAP2, CAND1, CALM3, RNF26, HERC1, CLK2, DMTF1, CCNY, GAPVD1, NCKAP1, CTTN, ADGRG1, POLE, MAGED1,
MET, PRUNE1, LTAP1, PTBP3, MMP15, CHD2, DDX19A, DYNLL1, PRPF40A, SLC16A7, ENSG00000250644, ZBTB5, KPNA1, TMED10, UBIAD1, AMBRA1, DUSP11, IKZF4, SEC23IP, BMI1, SPAG5, PACS2, NOB1, VAT1, ZNF148,
FSCN1, PFKFB2, MACF1, AP3D1, ETFA, FRYL, ZNF503, THEM6, MFHAS1, SGPP1, EIF3M, VANGL1, WAC, ALG3, DTL, ZBTB20, LRRC58, TRA2B, PCCB, GAREM1, ZFHX3, NUMA1, SCYL1, NR2F1, B3GALT6,
MCM7, SSH2, TBC1D12, ANKRD52, ZSWIM6, PPP1R12A, UGCG, AMMECR1L, NAA15, RAP2C, LSM4, PHLDA1, MARCHF6, RDX, GREB1, TINAGL1, FBXW2, CDK8, MGA, FLNA, NSDHL, UCK2, SLC25A39, UBE4B, AAMP,
LRP1, CCNG1, WDR36, PDCD11, PTPN12, SRRM2, TMEM59, HMGXB3, ZDHHC9, RETREG1, COL3A1, DPAGT1, DDHD1, USP5, RASAL2, FRS2, SLC25A6, FKBP4, H2BC17, ADAM9, SLC29A1, EEF1AKMT4, PDE12, CIT, CCAR1,
DSTYK, TAF5L, ATP6AP1, PDGFA, MATCAP1, GYS1, ZBED6, USP3, SSR2, VPS11, ELAVL1, MSL2, MBNL2, DNAJB9, UBE2W, SLCO4A1, DCAF16, SPATA2, SRSF1, UBE2J1, FHIP2A, FOXC1, LLGL2, ZNF687, SIPA1L1,
NOTCH3, PIP4K2A, NCDN, LZTFL1, RB1CC1, NUP210, GORASP2, TMEM259, SETD2, RBM27, COPG1, CLU, IQGAP3, CCAR2, WDR47, WASL, MSL1, PAGR1, RAB1B, UNC93B1, ZCCHC14, YWHAH, KMT5A, NEMP1, MYH10,
COL12A1, TJP1, DCP2, TMED2, TENT5C, ABHD2, TRAM2, CSTF1, RNPEPL1, RRM2, TAB3, TET2, SFXN1, PTPN23, SMG1, ZFP64, KDM3B, TSPO, RIPK2, NFXL1, ATP2A2, DNMT3A, UBAP2, NUFIP2, PI4KB,
TBL1XR1, TAOK1, NF1, CREBRF, ERI2, SLK, LPAR1, SLC9A6, YWHAZ, SLC38A2, FEM1B, LDLR, KDM4A, POU2F1, ITGAV, ARFGEF1, CAMTA1, ESR1, YTHDF1, GXYLT1, UQCRC1, METTL4, SPCS1, PALLD, ZW10,
CHD3, IRF2BP2, YWHAB, PNN, CDC20, DCUN1D4, SP1, DDB1, HOXB6, NRAS, TMEM184C, SBNO2, ZBTB7A, SNX12, SDC2, IGBP1, CREB1, RPUSD4, TMEM64, ACTN1, ATP13A1, LRRC8A, BRD2, TMEM184B, DCTN4,
CNOT1, ITPRIPL2, PARD6B, REV3L, ATR, H2AC17, BCAM, YLPM1, MEPCE, SIK1, SRCAP, AXL, TESK1, MYCBP2, HSDL1, PLEKHA3, MTMR3, TP53INP1, SERPINE1, APEH, RTL8C, VKORC1, GPS1, CMIP, ITGB5,
TAF10, RAB1A, DSE, NOP9, ASIC1, ATP5F1A, SPINT1, F2R, TCIRG1, CLIP1, LAPTM4A, USP31, MADD, BLTP2, GAPDH, SRRT, CDC6, TRIP6, ZBTB37, DMD, POLR2L, GTF3C1, SENP1, ELOC, IRF2BPL,
ACLY, RNF213, DCPH1, CDH1, GALNT7, PEDS1, FAM168A, PEA15, PDIA3, UBE2Q1, COLGALT1, SNX16, PHLDA2, DHX9, TENT2, TLN1, FBXL19, ASH1L, RBFOX2, DDX6, LRP5, PPP1R10, CDK6, CDK17, MRPL34,
ZNF462, UBE3A, ATXN1, CDK16, CASP8, PES1, SLC20A1, GTF3C5, PDS5A, NUP98, PTPN1, PLXNA1, SNX2, SEC16A, PPP2R2A, FBXW11, LTV1, PLOD3, RNF4, PTP4A2, PANK2, RFX7, MAP2K7, ARFGEF2, UBE2G1,
HSPA9, STT3A, DOT1L, PHACTR4, MARVELD2, NSD1, NAA50, HIPK3, PURB, WDFY2, GATA3, SESN2, CAPZA1, DNMT1, MANSC1, INTS1, FREM2, H2BC6, CHD4, GNL1, ZBTB44, TMEM201, CRTAP, EGFR, WASF1,
BBX, EFTUD2, TMEM120A, KLHL36, NUP205, RBCK1, MPRIP, HCFC1, LHFPL2, PDLIM5, POGZ, RNF44, COX14, TRIM25, INPPL1, TM9SF4, CNOT7, CBFA2T3, ZC3H14, PSMD1, ZBTB39, ABL1, TCF12, YIPF3, PHB1,
SOCS5, SUDS3, RNF19B, CAD, SRC, KHSRP, TNPO3, GTF3C2, NFE2L1, HIP1, PPAN-P2RY11, AP3M1, TSKU, HBP1, ATXN7L3B, PRDM1, NSFL1C, RANBP10, STARD7, PAN2, LOC128125822, FDFT1, DERL2, NOL4L, EIF4A1,
TANC2, B4GALT1, PTPRA, ZKSCAN1, ZFP36L1, PCDHAC2, IGF1R, METTL16, EPHX1, EIF2A, ANKRD40, LAMP1, REST, EMC6, NUP160, FANCI, P3H1, IPO9, IMP4, CAMTA2, ZNF623, MED24, VPS39, BRPF3, PITHD1,
CEP350, NDUFA11, MAST4, PPP2R1A, GOLM1, BAZ2A, FAM168B, PLAGL2, PJA2, APPBP2, ESRP2, VCPIP1, G3BP1, PPTC7, PNPO, MTF1, GRB2, STRAP, MAP1B, ZFR, ZDHHC12, LDLRAD3, NFATC2, ZNFX1, ABL2,
TSPAN3, RBM12B, YEATS2, SEMA4F, TRIB1, DDX17, SIK2, PRRC2A, IPO5, TTF2, MIMS1, AGAP1, CNN2, ZYX, PVR, SNRNP40, TONSL, ZER1, ZNF770, BCAS2, KMT5B, TDP2, SERP1, LETMD1, LATS1,
ARF6, SRSF10, USP53, CD164, MAP2K4, PRMT2IP, FKTN, SLC4A2, LEMD3, ARID2, KCTD10, SOX12, CEL, EIF3D, ELF4, SLC2A1, RPN2, MBOAT7, SLC12A6, GNAZ, ENSG00000260272, SMARCAD1, ADNP, ATAD2, ZCCHC3,
DCK, ENTPD6, PDXK, MLXIP, FLNB, SLC30A9, JADE1, CDIPT, MIEF1, GPAA1, LRRC57, PELP1, NKX3-1, HP1BP3, NRBP1, ETNK1, CALCOCO1, SPTAN1, RREB1, CNKSR1, CHD7, FKBPL, ASPM, PPP2CA, BTBD7,
STAT3, CPSF2, HACL2, RASA2, LIMK1, FJX1, DDR1, AKAP12, ZFAND5, PDCD6IP, PROSER1, SPRED1, ELK4, TMEM69, KDM6A, SHMT2, ITGB4, PRRC2C, WFS1, TTL, MAPK1IP1L, EHD2, BIRC6, MBTD1, DUSP16,
PRR5-ARHGAP8, HECTD1, AKAP1, SYK, VASP, PPP1CC, FAT2, KANSL3, GAB1, MAP3K13, AGO2, SFN, COL6A1, RUBCN, TNPO2, RAPGEF2, SLC39A1, SOCS1, HECTD3, SELENON, CENPN, PI4KA, PSAP, SETD1A, LPAR2,
LDB1, BLTP1, WDR26, CNNM3, ANP32B, USF3, YWHAG, FOXJ3, IMMT, GTF2A1, SLC30A6, XPNPEP3, FBRS, RBM25, PLEKHG5, RPL5, FLII, RARS1, BCL10, HIF1AN, ZNF142, PURA, ENAH, ARHGAP35, SPIN1,
JAGN1, FHIP1A, RAD21, CPEB4, CD44, CSRNP2, G2E3, XAB2, CNOT4, SAP130, LONRF2, OGDH, CDC27

Targets supported by HITS-CLIP, PAR-CLIP, qCLASH (18):
ANKHD1, ANKHD1-EIF4EBP3, IRS2, MT-ATP6, MT-ND2, MT-ND5, NR6A1, NRDC, NUCKS1, PAPOLA, RBMS1, RHOBTB3, ROCK2, TRAM1, TRAP1, TUBB4B, UBN2, VIM

Targets supported by HITS-CLIP, qCLASH (12):
NUP214 LTBR SSH1 MARS1 RPS2 USP25 MT-ND4L QARS1 E2F4 CHD1 USP32 BICC1

Targets supported by Luciferase Reporter Assay (2):
- FAS (Fas cell surface death receptor)
- MEIS1 (Meis homeobox 1)

Targets supported by Luciferase Reporter Assay, PAR-CLIP (1):
- HOXA9 (homeobox A9)

Targets supported by PAR-CLIP (2666):
AAGAB, AARS1, ABCA7, ABCB7, ABCC3, ABCF2, ABHD12, ABHD14B, ABHD17C, ABHD4, ABHD5, ABHD8, ABI1, ABI2, ABR, ABRAXAS2, ABT1, ACACB, ACADVL, ACBD5, ACOX1, ACSL1, ACSL5, ACTA1, ACTG1,
ACTR1A, ACTR6, ACVR1C, ACVR2A, ACYP1, ADAM10, ADAM15, ADAP1, ADAR, ADCK2, ADCY1, ADCY7, ADD1, ADD2, ADGRB2, ADGRE2, ADGRE5, ADGRG6, ADGRL2, ADGRV1, ADIPOR2, ADNP2, ADO, ADORA1, ADORA2A,
ADORA2B, ADRB2, ADRM1, AEN, AGO1, AGO3, AGPAT1, AGRN, AHCY, AHCYL2, AHDC1, AHNAK, AHNAK2, AHR, AHSA1, AJM1, AKAP13, AKAP8, AKAP9, AKR1B1, AKR7A2, AKT1, AKT2, AKT3, AL590132.1
